# 18362358-Table3

Organism: Homo sapiens
Source: Enrichr library GeneSigDB
Set type: gene signatures transcribed from tables of published papers
Resource: https://pubmed.ncbi.nlm.nih.gov/22110038/

Genes (9):
CRHBP, CDH26, RUVBL1, WT1, PDIA2, TPI1, CFL2, BCL2, SUGT1

Study: PMID:18362358
